Organism: Homo sapiens
Source: Human Reference Atlas ASCT+B tables
Organ: allen brain
References: Siletti, Kimberly et al. 2022. "Transcriptomic diversity of cell types across the adult human brain." bioRxiv. https://doi.org/10.1101/2022.10.12.511898; https://doi.org/10.1101/2022.10.12.511898

Gene markers (4):
AC064875.2, ADAMTSL1, LINC01821, RP11-467L24.1

Cell type: DLCT6b_102, allen brain
Located in: gray matter of forebrain
